# S-adenosylmethionine-dependent methyltransferase activity

Organism: Danio rerio
Source: Gene Ontology annotations
Aspect: molecular function
Evidence codes: IBA biological aspect of ancestor; IEA electronic annotation; ISS sequence or structural similarity

Catalysis of the transfer of a methyl group from S-adenosyl-L-methionine to a substrate.

Genes annotated directly (9):
- carm1 (coactivator associated arginine methyltransferase 1): enables, ISS PMID:15475159
- comtd1a (catechol-O-methyltransferase domain containing 1a): enables, IBA
- dcph1 (damage control phosphatase 1): enables, ISS
- mepcea (methylphosphate capping enzyme a): enables, ISS
- prmt1 (protein arginine methyltransferase 1): enables, ISS PMID:15475159
- prmt2 (protein arginine methyltransferase 2): enables, ISS PMID:15475159
- prmt6 (protein arginine methyltransferase 6): enables, ISS PMID:15475159
- prmt7 (protein arginine methyltransferase 7): enables, ISS PMID:15475159
- prmt8b (protein arginine methyltransferase 8b): enables, ISS PMID:15475159

Genes annotated directly: enables, IEA (22):
- pnmt (phenylethanolamine N-methyltransferase)
- mettl4 (methyltransferase 4, N6-adenosine)
- mettl5 (methyltransferase 5, N6-adenosine)
- trmt11 (tRNA methyltransferase 11)
- zgc:162780 (zgc:162780)
- zgc:64002 (zgc:64002)
- carnmt1 (carnosine N-methyltransferase 1)
- ece2a (endothelin converting enzyme 2a)
- tpmt.1 (thiopurine S-methyltransferase, tandem duplicate 1)
- mettl8 (methyltransferase 8, methylcytidine)
- ndufaf5 (NADH:ubiquinone oxidoreductase complex assembly factor 5)
- nsun3 (NOP2/Sun RNA methyltransferase 3)
- pmt (phosphoethanolamine methyltransferase)
- tmt1a.2 (thiol methyltransferase 1A, tandem duplicate 2)
- mettl14 (methyltransferase 14, N6-adenosine-methyltransferase non-catalytic subunit)
- eef1akmt1 (EEF1A lysine methyltransferase 1)
- si:ch211-93g23.2 (si:ch211-93g23.2)
- setd3 (SET domain containing 3, actin histidine methyltransferase)
- mettl2a (methyltransferase 2A, methylcytidine)
- alkbh8 (alkB homolog 8, tRNA methyltransferase)
- ftsj1 (FtsJ RNA 2'-O-methyltransferase 1)
- nop2 (NOP2 nucleolar protein homolog (yeast))

Shown not to apply (1):
- dcph1 : enables, ISS

Further genes annotated to more specific terms (100):
- hnmt (histamine N-methyltransferase)
- asmt (acetylserotonin O-methyltransferase)
- dnmt3bb.2 (DNA methyltransferase 3 beta, tandem duplicate b.2)
- trmt10a (tRNA methyltransferase 10A)
- kmt5c (lysine methyltransferase 5C)
- nsun6 (NOP2/Sun RNA methyltransferase 6)
- mettl3 (methyltransferase like 3)
- carm1l (coactivator-associated arginine methyltransferase 1, like)
- nsd3 (nuclear receptor binding SET domain protein 3)
- trmt2b (tRNA methyltransferase 2B)
- hpda (4-hydroxyphenylpyruvate dioxygenase a)
- pcmt1 (protein-L-isoaspartate (D-aspartate) O-methyltransferase)
- setdb1b (SET domain bifurcated histone lysine methyltransferase 1b)
- ndufaf7 (NADH:ubiquinone oxidoreductase complex assembly factor 7)
- prdm9 (PR domain containing 9)
- kmt2d (lysine methyltransferase 2D)
- suv39h1b (SUV39H1 histone lysine methyltransferase b)
- ftsj3 (FtsJ RNA 2'-O-methyltransferase 3)
- atpsckmt (fATP synthase c subunit lysine N-methyltransferase)
- setd7 (SET domain containing 7, histone lysine methyltransferase)
- kmt2cb (lysine methyltransferase 2Cb)
- pcif1 (phosphorylated CTD interacting factor 1)
- ntmt1 (N-terminal Xaa-Pro-Lys N-methyltransferase 1)
- mettl23 (methyltransferase 23, arginine)
- setd6 (SET domain containing 6, protein lysine methyltransferase)
- nsd1a (nuclear receptor binding SET domain protein 1a)
- dnmt3ba (DNA methyltransferase 3 beta, duplicate a)
- mettl9 (methyltransferase 9, His-X-His N1-histidine)
- smyd2a (SET and MYND domain containing 2a)
- kmt5aa (lysine methyltransferase 5Aa)
- kmt2bb (lysine methyltransferase 2Bb)
- gamt (guanidinoacetate N-methyltransferase)
- fdxacb1 (ferredoxin-fold anticodon binding domain containing 1)
- setdb1a (SET domain bifurcated histone lysine methyltransferase 1a)
- mettl18 (methyltransferase 18, RPL3 N3-histidine)
- comtb (catechol-O-methyltransferase b)
- mettl1 (methyltransferase 1, tRNA methylguanosine)
- dnmt3ab (DNA methyltransferase 3 alpha b)
- dot1l (DOT1 like histone lysine methyltransferase)
- ntmt2 (N-terminal Xaa-Pro-Lys N-methyltransferase)
- dnmt1 (DNA methyltransferase 1)
- nsd2 (nuclear receptor binding SET domain protein 2)
- smyd2b (SET and MYND domain containing 2b)
- mrm3a (mitochondrial rRNA methyltransferase 3a)
- kmt5ab (lysine methyltransferase 5Ab)
- setd1a (SET domain containing 1A, histone lysine methyltransferase)
- jarid2b (jumonji and AT-rich interaction domain containing 2b)
- setd1bb (SET domain containing 1B, histone lysine methyltransferase b)
- nsd1b (nuclear receptor binding SET domain protein 1b)
- setd1ba (SET domain containing 1B, histone lysine methyltransferase a)
- suv39h1a (SUV39H1 histone lysine methyltransferase a)
- smyd4 (SET and MYND domain containing 4)
- trmt61b (tRNA methyltransferase 61B)
- trmt10c (tRNA methyltransferase 10C, mitochondrial RNase P subunit)
- kmt2ca (lysine methyltransferase 2Ca)
- pcmtl (l-isoaspartyl protein carboxyl methyltransferase, like)
- setd2 (SET domain containing 2, histone lysine methyltransferase)
- zgc:153372 (zgc:153372)
- ehmt1b (euchromatic histone lysine methyltransferase 1b)
- mettl13 (methyltransferase 13, eEF1A lysine and N-terminal methyltransferase)
- dnmt3aa (DNA methyltransferase 3 alpha a)
- trmt1l (tRNA methyltransferase 1-like)
- smyd5 (SMYD family member 5)
- camkmt (calmodulin-lysine N-methyltransferase)
- antkmt (adenine nucleotide translocase lysine methyltransferase)
- smyd3 (SET and MYND domain containing 3)
- prdm16 (PR domain containing 16)
- etfbkmt (electron transfer flavoprotein subunit beta lysine methyltransferase)
- setdb2 (SET domain bifurcated histone lysine methyltransferase 2)
- trmo (tRNA methyltransferase O)
- eef1akmt2 (EEF1A lysine methyltransferase 2)
- ezh2 (enhancer of zeste 2 polycomb repressive complex 2 subunit)
- trmt5 (tRNA methyltransferase 5)
- smyd1a (SET and MYND domain containing 1a)
- kmt5b (lysine methyltransferase 5B)
- ehmt1a (euchromatic histone lysine methyltransferase 1a)
- tarbp1 (TAR (HIV-1) RNA binding protein 1)
- mrm3b (mitochondrial rRNA methyltransferase 3b)
- kmt2ba (lysine methyltransferase 2Ba)
- comta (catechol-O-methyltransferase a)
- ash1l (ASH1 like histone lysine methyltransferase)
- dimt1l (DIM1 dimethyladenosine transferase 1-like (S. cerevisiae))
- ehmt2 (euchromatic histone lysine methyltransferase 2)
- trmt1 (tRNA methyltransferase 1)
- prdm6 (PR domain containing 6)
- pcmtd2b (protein-L-isoaspartate (D-aspartate) O-methyltransferase domain containing 2b)
- mettl21a (methyltransferase 21A, HSPA lysine)
- nsun5 (NOP2/Sun RNA methyltransferase 5)
- pcmtd1 (protein-L-isoaspartate (D-aspartate) O-methyltransferase domain containing 1)
- ezh1 (enhancer of zeste 1 polycomb repressive complex 2 subunit)
- tfb1m (transcription factor B1, mitochondrial)
- kmt2a (lysine methyltransferase 2A)
- dph5 (diphthamide biosynthesis 5)
- mettl25b (methyltransferase like 25B)
- si:dkey-190g11.3 (si:dkey-190g11.3)
- vcpkmt (valosin containing protein lysine (K) methyltransferase)
- tomt (transmembrane O-methyltransferase)
- mettl16 (methyltransferase 16, N6-methyladenosine)
- trmt10b (tRNA methyltransferase 10B)
- rnmt (RNA (guanine-7-) methyltransferase)

Identifier: GO:0008757
Synonyms: S-adenosyl methionine-dependent methyltransferase activity; SAM-dependent methyltransferase activity
Parent terms: is a methyltransferase activity
Child terms with annotated genes: phosphoethanolamine N-methyltransferase activity (1); DNA (cytosine-5-)-methyltransferase activity (5); diphthine synthase activity (1); protein-L-isoaspartate (D-aspartate) O-methyltransferase activity (4); nicotinamide N-methyltransferase activity (1); thiopurine S-methyltransferase activity (1); mRNA methyltransferase activity (7); rRNA methyltransferase activity (12); protein-glutamate O-methyltransferase activity (1); site-specific DNA-methyltransferase (adenine-specific) activity (1); catechol O-methyltransferase activity (3); arginine N-methyltransferase activity (9); lysine N-methyltransferase activity (53); tRNA (guanine) methyltransferase activity (10); tRNA (adenine) methyltransferase activity (3); tRNA (cytidine) methyltransferase activity (3); acetylserotonin O-methyltransferase activity (1); protein-L-histidine N-tele-methyltransferase activity (2); tRNA (uracil(54)-C5)-methyltransferase activity, S-adenosyl methionine-dependent (1); guanidinoacetate N-methyltransferase activity (1); carnosine N-methyltransferase activity (1); arsenite methyltransferase activity (1); histamine N-methyltransferase activity (1); N-terminal protein N-methyltransferase activity (2); protein-L-histidine N-pros-methyltransferase activity (1); diphthine methyl ester synthase activity (1); RNA 5'-gamma-phosphate methyltransferase activity (1)
